Organism: Homo sapiens
Source: DISEASES (Jensen lab), knowledge channel; confidence from 1 to 5

Genes annotated directly: confidence 5, MedlinePlus (35):
- TMX3 (thioredoxin related transmembrane protein 3)
- PQBP1 (polyglutamine binding protein 1)
- ALX1 (ALX homeobox 1)
- RAB3GAP1 (RAB3 GTPase activating protein catalytic subunit 1)
- YAP1 (Yes1 associated transcriptional regulator)
- PAX6 (paired box 6)
- TBC1D32 (TBC1 domain family member 32)
- FOXE3 (forkhead box E3)
- PXDN (peroxidasin)
- GLI2 (GLI family zinc finger 2)
- COX7B (cytochrome c oxidase subunit 7B)
- CRYBA4 (crystallin beta A4)
- SALL1 (spalt like transcription factor 1)
- NDP (norrin cystine knot growth factor NDP)
- FNBP4 (formin binding protein 4)
- NDUFB11 (NADH:ubiquinone oxidoreductase subunit B11)
- TFAP2A (transcription factor AP-2 alpha)
- GJA8 (gap junction protein alpha 8)
- NHS (NHS actin remodeling regulator)
- COL4A1 (collagen type IV alpha 1 chain)
- PITX3 (paired like homeodomain 3)
- PORCN (porcupine O-acyltransferase)
- CRYAA (crystallin alpha A)
- GJA1 (gap junction protein alpha 1)
- C12orf57 (chromosome 12 open reading frame 57)
- BMP7 (bone morphogenetic protein 7)
- LRP5 (LDL receptor related protein 5)
- ATOH7 (atonal bHLH transcription factor 7)
- KMT2D (lysine methyltransferase 2D)
- FRAS1 (Fraser extracellular matrix complex subunit 1)
- SALL4 (spalt like transcription factor 4)
- MAF (MAF bZIP transcription factor)
- CHD7 (chromodomain helicase DNA binding protein 7)
- RPGRIP1L (RPGRIP1 like)
- RERE (arginine-glutamic acid dipeptide repeats)

Genes annotated directly: confidence 4, UniProtKB-KW (4):
CAPN15, FZD5, NUP188, SNX3

Genes annotated directly: confidence 5, MedlinePlus | confidence 4, UniProtKB-KW (27):
- VAX1 (ventral anterior homeobox 1)
- HMX1 (H6 family homeobox 1)
- SHH (sonic hedgehog signaling molecule)
- TENM3 (teneurin transmembrane protein 3)
- MFRP (membrane frizzled-related protein)
- MAB21L2 (mab-21 like 2)
- HCCS (holocytochrome c synthase)
- SMCHD1 (structural maintenance of chromosomes flexible hinge domain containing 1)
- GDF3 (growth differentiation factor 3)
- ALDH1A3 (aldehyde dehydrogenase 1 family member A3)
- BCOR (BCL6 corepressor)
- HMGB3 (high mobility group box 3)
- RBP4 (retinol binding protein 4)
- RAX (retina and anterior neural fold homeobox)
- NAA10 (N-alpha-acetyltransferase 10, NatA catalytic subunit)
- GDF6 (growth differentiation factor 6)
- RARB (retinoic acid receptor beta)
- VSX2 (visual system homeobox 2)
- OTX2 (orthodenticle homeobox 2)
- STRA6 (signaling receptor and transporter of retinol STRA6)
- SIX6 (SIX homeobox 6)
- SMOC1 (SPARC related modular calcium binding 1)
- BMP4 (bone morphogenetic protein 4)
- SOX2 (SRY-box transcription factor 2)
- ABCB6 (ATP binding cassette subfamily B member 6 (LAN blood group))
- MITF (melanocyte inducing transcription factor)
- PRSS56 (serine protease 56)

Term: ICD10:Q112
